Organism: Aspergillus nidulans FGSC A4
Source: Gene Ontology annotations
Aspect: biological process
Evidence codes: IEA electronic annotation

Genes annotated directly (2):
- ANIA_10721 (RNA methylation protein TRM112): involved in, IEA
- ANIA_05789 (18S rRNA methyltransferase BUD23): involved in, IEA

GO term: rRNA (guanine-N7)-methylation
The addition of a methyl group to the N7 atom in the base portion of a guanine nucleotide residue in an rRNA molecule.
Identifier: GO:0070476
Parent terms: is a RNA (guanine-N7)-methylation; is a rRNA base methylation
